# GO0002687 positive regulation of leukocyte migration

Organism: Rattus norvegicus
Source: miEAA, miRWalk GO mature

microRNAs (11):
- rno-miR-30b-5p
- rno-miR-290
- rno-miR-292-5p
- rno-miR-30e-5p
- rno-miR-132-3p
- rno-miR-338-3p
- rno-miR-125a-5p
- rno-miR-30c-5p
- rno-miR-30d-5p
- rno-miR-30a-5p
- rno-miR-664-3p
